Organism: Rattus norvegicus
Source: Alliance of Genome Resources disease annotations
Evidence codes: IEA electronic annotation

Associated genes (1):
- Adcy1 (adenylate cyclase 1): implicated via orthology, IEA based on ADCY1 (Hsa)

Disease: autosomal recessive nonsyndromic deafness 44
An autosomal recessive nonsyndromic deafness that has material basis in mutation in the ADCY1 gene on chromosome 7p12.
Identifier: DOID:0110501
Synonyms: ADCY1-RELATED CONDITION; autosomal recessive deafness 44; AUTOSOMAL RECESSIVE NONSYNDROMIC HEARING LOSS 44; DFNB44
Parent terms: is a autosomal recessive nonsyndromic deafness
